# actomyosin contractile ring assembly (GO:0000915)

Organism: Caenorhabditis elegans
Source: WormEnrichr library Coexpression Predicted GO Biological Process 2018
Set type: genes predicted for the term from their co-expression with genes already linked to it

Genes (200):
aap-1, aars-1, ama-1, apc-17, arid-1, athp-2, atm-1, atx-2, C56C10.11, cacn-1, cam-1, capg-1, cbp-1, ccar-1, cdc-25.2, cdk-11.1, cdk-8, cdt-2, ced-3, ced-4, cids-2, clk-2, cmtr-1, cnt-2, cogc-2,
cogc-8, csk-1, cyk-4, dao-5, dcap-2, dcr-1, dna-2, dog-1, ect-2, egl-27, emb-5, enu-3.2, enu-3.5, eor-1, exo-1, fan-1, fbf-1, fem-1, fntb-1, fzr-1, gck-1, gei-4, gex-3, gla-3, gld-2,
gld-4, glh-2, glp-1, golg-2, hcp-1, hcp-2, hcp-4, hcp-6, him-1, hmp-2, hrpa-1, icp-1, ints-2, inx-14, isw-1, jmjd-1.2, K12D12.5, kin-4, klp-19, lat-1, lem-4, let-418, let-526, let-711, lex-1,
lin-13, lin-36, lin-45, lsy-12, M04F3.5, madf-8, mafr-1, mat-1, mbk-2, mcd-1, mel-11, mel-28, mep-1, mes-6, mix-1, mrck-1, mrp-7, msh-5, msh-6, mtg-1, mys-2, nhl-2, nkcc-1, nmy-2, nop-1,
nos-1, nos-3, npp-10, npp-14, npp-16, npp-21, npp-3, npp-7, npp-8, npp-9, nrde-1, ntl-2.2, ntl-9, orc-1, panl-3, par-2, par-3, pfs-2, pig-1, pign-1, pigw-1, pir-2, pms-2, pole-1, polk-1,
polq-1, pqe-1, prp-8, puf-8, pup-2, rbg-1, rcor-1, rga-4, rha-1, rin-1, rme-2, rnp-8, rrf-3, rsa-2, rtel-1, sac-2, sam-10, scc-1, scc-2, scc-3, sec-16A.1, sec-61.A, sel-5, sep-1, set-16,
set-9, skpt-1, smc-4, smgl-2, snpc-1.1, snrp-200, spat-3, spd-2, spdl-1, spr-5, sqv-5, srgp-1, sup-17, sur-2, swsn-1, sys-1, syx-16, szy-20, szy-4, T12C9.7, taf-1, taf-6.2, tag-124, tam-1, tbc-20,
tbck-1, tlk-1, toca-2, top-2, tpxl-1, trm-1, trr-1, ubr-5, ulp-2, unc-40, unc-71, unc-84, vab-1, vbh-1, vps-15, vps-51, wapl-1, wee-1.3, wht-2, wnk-1, xpc-1, xpo-1, Y55F3AM.9, Y57A10A.31, zyg-9
